Organism: Homo sapiens
Source: Enrichr library Rummagene signatures
Set type: gene sets mined from supplementary tables of open-access papers
Resource: https://rummagene.com/

Labelled down (1343):
ABCB5, ABL2, ABLIM1, ABR, ABRACL, ACCSL, ACOT7, ACP5, ACYP1, ADAM19, ADAMTS12, ADAMTS14, ADAMTS6, ADCY4, ADGRE1, ADGRG1, ADGRL4, ADK, ADORA2B, ADTRP, AFDN, AFP, AGMAT, AHI1, AHNAK2,
AHRR, AIM2, AJUBA, AK5, ALDH1A3, ALKBH8, ALYREF, AMDHD2, AMIGO2, AMMECR1, ANAPC1, ANK1, ANKFY1, ANKRD29, ANKRD35, ANKRD44, ANLN, ANP32E, ANXA1, ANXA10, AOPEP, AP1S3, APOBEC3B, APOBEC3D, APOBEC3F,
APOBEC3G, APOBEC3H, APOL1, APOL2, APOL3, APOL4, AQP9, ARHGAP11A, ARHGAP22, ARHGEF10, ARHGEF3, ARHGEF39, ARHGEF5, ARID1B, ARL4A, ARL4C, ARMC9, ARPC1B, ARSI, ARVCF, ASF1B, ASPM, ATAD3A, ATAD3B, ATAD3C,
ATP8A2, ATP8B1, AUNIP, AURKA, AURKB, AUTS2, AVIL, AXL, B3GLCT, B4GALNT1, BAALC, BACE2, BAIAP2, BATF2, BATF3, BCAP29, BCAT1, BCL11B, BCL2L12, BDKRB1, BDNF, BEND7, BHLHE40, BIRC5, BLM,
BMP2, BMP2K, BMP4, BORA, BRCA1, BRCA2, BRD8, BRI3, BRME1, BST2, BTC, BTN2A1, BTN2A2, BTN2A3P, BUB1, BUB1B, BUB3, C1GALT1, CA11, CACNA1A, CACNA2D1, CADM1, CALHM2, CALML4, CAMK1D,
CAMK2N1, CAPG, CAPN15, CAPRIN2, CARD10, CASP6, CATSPER1, CATSPER2, CAVIN2, CAVIN3, CAVIN4, CBFA2T2, CBR3, CBX5, CCBE1, CCDC136, CCDC14, CCDC149, CCDC18, CCDC34, CCDC74A, CCDC74B, CCDC88B, CCDC9B, CCK,
CCL18, CCL2, CCL26, CCL3, CCL3L1, CCL3L3, CCL7, CCNA2, CCNB1, CCNB2, CCNE2, CCNO, CCR1, CCR10, CD109, CD24, CD274, CD44, CD47, CD74, CDC20, CDC25A, CDC25B, CDC25C, CDC27,
CDC42EP1, CDC45, CDCA2, CDCA3, CDCA4, CDCA5, CDCA7, CDCA7L, CDCA8, CDCP1, CDH6, CDK1, CDK17, CDK2, CDK4, CDKN2D, CDKN3, CDT1, CEACAM1, CEACAM5, CEACAM6, CEACAM7, CELF2, CENATAC, CENPA,
CENPE, CENPF, CENPI, CENPK, CENPM, CENPN, CENPO, CENPP, CENPU, CENPW, CEP128, CEP152, CEP170, CEP43, CEP55, CEP78, CERS1, CFAP251, CFAP299, CFB, CFI, CGAS, CGNL1, CH25H, CHAF1A,
CHAF1B, CHEK1, CHTF18, CIITA, CISH, CIT, CKAP2, CKAP2L, CKS1B, CLCF1, CLGN, CLIC1, CLIC5, CLN6, CMPK2, CNDP1, CNIH3, CNP, CNTNAP1, CNTNAP3, CNTNAP3B, CNTNAP3C, COL13A1, COL14A1, COL16A1,
COL1A1, COL8A2, COMMD4, COMMD7, COPRS, CPAP, CPLANE1, CPXM2, CRABP2, CRACR2A, CRY1, CSE1L, CSF1R, CSRNP1, CSRNP3, CSRP3, CTHRC1, CTNNAL1, CTNNBIP1, CTNS, CTSK, CTSL, CTSS, CTSV, CTTN,
CYB5R2, CYB5R4, CYLC2, CYSLTR1, CYTH1, DAZAP1, DBF4, DCBLD1, DCBLD2, DCLRE1A, DDB2, DDO, DDRGK1, DDX39A, DDX60, DEF8, DENND1B, DENND2A, DEPDC1, DEPDC5, DGKI, DHFR, DHFR2, DHX58, DIAPH1,
DIAPH3, DISP2, DKK2, DKK3, DLG3, DLGAP5, DLX1, DLX2, DLX5, DLX6, DMC1, DMKN, DNAAF19, DNAH11, DNAJC17, DNAJC9, DNASE1L1, DNM3, DNMT1, DNMT3B, DOCK2, DOCK4, DOCK5, DOK5, DONSON,
DOP1B, DPF3, DPP4, DRAP1, DSCC1, DSN1, DSP, DST, DTL, DTNBP1, DTX3L, DTYMK, DUS3L, DYNC2I2, DYRK3, E2F1, E2F2, E2F7, E2F8, EBF3, ECM2, ECT2, EDN1, EDNRA, EFNB3,
EHD3, EIF2AK2, ELF4, ELF5, ELFN2, ELL3, EMB, EML4, EMX2, EPG5, EPHB3, EPN2, EPS8L2, EPSTI1, ERBB3, ERF, ESCO2, ESPL1, ESYT3, ETV1, EVA1A, EXO1, EZH2, EZR, F12,
F2RL1, FAM111A, FAM167B, FAM169A, FAM180A, FAM53C, FANCA, FANCC, FANCD2, FANCG, FANCI, FANCL, FANCM, FAP, FAR2, FAT1, FBN1, FBXO5, FBXO6, FDX2, FEN1, FERMT1, FGF1, FGF5, FHIP1A,
FHOD3, FKBP1A, FKBP1C, FLCN, FLT3LG, FMNL2, FMNL3, FNDC1, FOLR2, FOLR3, FOXM1, FOXP1, FOXQ1, FRMD5, FRMPD4, FSCN1, FUCA1, FUT8, FXYD5, FYB1, FZD8, FZR1, GALE, GALNT14, GALNT16,
GALNT5, GANC, GAP43, GAR1, GAS2L3, GBA1, GDF15, GDF5, GDNF, GEN1, GFER, GGA1, GINS1, GINS2, GINS3, GINS4, GJA1, GLE1, GLI3, GLIPR1, GLOD4, GMNN, GMPPB, GMPR, GNB3,
GNG11, GNPDA1, GOT2, GPATCH2L, GPER1, GPNMB, GPR39, GPR68, GPRIN1, GRAMD1B, GRB10, GREM2, GRIK2, GSC, GSTCD, GTF2F2, GTPBP3, GTSE1, GUCY1A2, H1-4, H1-5, H2AX, H2AZ1, H2AZ2, H3C13,
H3C14, H3C15, H3C2, HAO1, HAPLN3, HAS2, HAS3, HASPIN, HAUS7, HAUS8, HBEGF, HDAC9, HECW2, HELLS, HELZ2, HEMK1, HERC6, HHIP, HHIPL1, HIP1R, HJURP, HLA-DMB, HLA-DQB1, HLA-DQB2, HLA-DRA,
HLA-DRB1, HLA-DRB3, HLA-DRB4, HLA-DRB5, HMGA1, HMGA2, HMGB3, HMGN1, HMGN2, HMMR, HMOX1, HNRNPA2B1, HNRNPD, HNRNPH3, HOMER3, HOXB2, HOXB5, HOXB6, HOXC11, HOXC4, HPS1, HRH1, HRK, HS3ST5, HYLS1,
ID1, ID2, ID3, IDO1, IER2, IER3, IER5, IER5L, IFFO1, IFI27, IFI27L1, IFI27L2, IFI30, IFI35, IFI44, IFI44L, IFIH1, IFIT1, IFIT1B, IFIT2, IFIT3, IGF2BP3, IL11, IL13RA2, IL15,
IL17D, IL17RD, IL21R, IL4I1, IL4R, IL7, ILF2, INCENP, INF2, INHBA, INPP4B, INTS6, IQCJ-SCHIP1, IQGAP3, IRF7, IRF9, IRS1, ISG15, ITGA6, ITGB2, ITPKA, ITPR3, JPT1, JUN, KAZALD1,
KBTBD4, KCNJ2, KCNMA1, KCNN4, KCNRG, KCNS3, KCTD16, KDELR3, KHDC1, KHDC1L, KIAA0319L, KIAA0586, KIAA1217, KIAA1671, KIF11, KIF14, KIF15, KIF18A, KIF20A, KIF20B, KIF22, KIF23, KIF24, KIF2C, KIF3C,
KIF4A, KIF4B, KIF5A, KIFC1, KIRREL3, KIT, KLF12, KLF2, KLF4, KLHL7, KLRC1, KLRC4, KNL1, KNTC1, KPNA2, KRT14, KRT17, KRT18, KRT19, KRT32, KRT33A, KRT80, KRTAP1-1, KRTAP1-3, KRTAP1-4,
KRTAP1-5, KRTAP2-1, KRTAP2-2, KRTAP2-3, KRTAP2-4, LAMA3, LAPTM5, LARP6, LAT2, LCTL, LDB2, LGALS8, LGALS9, LGALS9B, LGALS9C, LHFPL2, LIG1, LIMK1, LIN54, LIN7B, LIN9, LMNB1, LMNB2, LMNTD2, LOXL3,
LPCAT2, LPXN, LRMDA, LRR1, LRRC17, LRRC32, LRRC37A, LRRC37A2, LRRC37A3, LRRC37B, LRRC49, LRRC75A, LRRC8C, LRRN3, LSM7, LYPD1, LYSMD2, LZTS1, MACF1, MACROD2, MAD2L1, MALL, MAMDC2, MAP3K14, MAP3K20,
MAP6D1, MAPK13, MARCKS, MAST4, MAT2A, MATN2, MAVS, MBNL3, MC1R, MCM3, MCM4, MCM5, MCM7, MCM8, MCOLN3, MCTP2, MCUB, MDC1, MDK, MEGF6, MELK, MEOX2, MEST, METRNL, METTL27,
MFAP2, MFAP5, MFSD1, MICA, MICALL1, MICB, MIOS, MIS18A, MKI67, MLKL, MLLT11, MMACHC, MMP1, MMP16, MMP24, MMP3, MNS1, MOCOS, MOK, MORN4, MPHOSPH9, MPP3, MPP4, MPPED2, MRGBP,
MRPL14, MRPL27, MRPS6, MSANTD3, MSANTD3-TMEFF1, MSH2, MSH5, MSX2, MTFR2, MTHFD1L, MTMR11, MVB12B, MX1, MX2, MXD3, MYB, MYBL1, MYBL2, MYBPH, MYD88, MYH15, MYL6B, MYLK, MYO19, MYO1B,
MYO1D, MYO5A, MYPN, MZT1, NAAA, NACC2, NAGK, NAGPA, NAIP, NASP, NAV2, NAV3, NCAPD2, NCAPD3, NCAPG, NCAPG2, NCEH1, NCKAP5, NCS1, NDC80, NDE1, NDRG4, NDST2, NEK2, NEK6,
NET1, NFE2, NGEF, NHSL3, NIBAN1, NLRC5, NMI, NPC1, NPLOC4, NPTX1, NRAS, NREP, NRF1, NRG1, NRGN, NRIP3, NRM, NRP1, NSD2, NSMCE4A, NT5E, NTAN1, NTM, NTNG1, NTSR1,
NUDT1, NUGGC, NUP35, NUP62, NUSAP1, OAS1, OAS2, OAS3, OAZ3, OCIAD2, OIP5, OLFML2B, OPA3, ORC1, ORC2, ORC6, OSBP2, OSBPL3, OTX1, P2RX4, P2RX6, P2RX7, P2RY2, P2RY6, P3H1,
P3H3, PABIR3, PABPC1L, PADI1, PAFAH1B3, PAIP1, PAK1, PAK3, PAQR5, PARD6A, PARP10, PARP12, PARP14, PARP2, PARP9, PARPBP, PASK, PATE2, PATL2, PAX6, PBK, PBRM1, PBX3, PCBD2, PCBP4,
PCDHGA3, PCDHGB8P, PCLAF, PCNA, PCNT, PDE1C, PDGFC, PDLIM4, PDP1, PDS5A, PDZK1, PDZK1P1, PEAR1, PER3, PHACTR4, PHF19, PHLDA1, PHLDA2, PHTF1, PICK1, PIEZO2, PIF1, PIK3CD, PIK3R3, PIM2,
PIMREG, PITX2, PKMYT1, PKN3, PLAT, PLAU, PLAUR, PLCB2, PLCD4, PLCE1, PLD6, PLEKHA4, PLEKHG4, PLEKHG5, PLEKHO1, PLIN3, PLK1, PLK2, PLK3, PLK4, PLP2, PLPP4, PLPP5, PLXDC1, PLXNB3,
PMAIP1, PNP, POC1A, PODXL, POLA1, POLA2, POLD1, POLE, POLH, POLQ, POLR2D, POP1, POU3F2, PPFIBP1, PPL, PPM1F, PPP1R14B, PPP1R35, PPP1R37, PPP2R2B, PPRC1, PRC1, PRDM10, PRDM8, PRIM1,
PRIM2, PRKAR1B, PRKG1, PROCR, PRPS1, PRR11, PRR19, PRR7, PRRT2, PRSS12, PRXL2B, PSG1, PSG3, PSG4, PSG6, PSG7, PSG8, PSG9, PSMB10, PSMB8, PSMB9, PSMC3IP, PSME2, PSMG1, PSRC1,
PTCHD4, PTGIR, PTN, PTPRJ, PTRHD1, PTTG1, PTTG2, PTTG3P, PXN, PYCARD, QSOX1, RAB15, RAB26, RAB27A, RAB27B, RAB3B, RAB42, RABEP2, RABGAP1, RAC2, RACGAP1, RAD18, RAD51AP1, RAD51D, RAD54B,
RAD54L, RALGPS1, RANBP1, RANGAP1, RAPGEF3, RARRES1, RASSF2, RASSF9, RBBP4, RBBP8, RBL1, RBM20, RBMX, RCAN2, RCC1, RCCD1, RDM1, REC8, RECQL4, REEP4, RELL1, RELN, REP15, RFC3, RFC4,
RFC5, RFWD3, RFX8, RGS14, RGS4, RHBDF2, RHEBL1, RHNO1, RIBC2, RIGI, RIN1, RIPK3, RMI1, RMI2, RNASEH2A, RNF182, RNF213, RNF26, RNFT2, RNGTT, RNLS, RPA3, RPL39L, RPS2, RRAD,
RRAGD, RRM1, RSAD2, RTKN2, RTP4, RTTN, RUMY1, RUMY2, RUMY3, RUMY4, RUNX1, S100A13, S100A2, S100A3, SACK1D, SACK1G, SACS, SALL4, SAMD3, SAMD9L, SAPCD2, SASS6, SBNO2, SBSN, SCARA3,
SCG5, SCHIP1, SCIMP, SCIN, SCLT1, SCN2A, SCN9A, SDC1, SDR42E1, SDSL, SEC13, SEC61A2, SECTM1, SELL, SEMA3A, SEMA7A, SENP1, SERINC2, SERINC5, SERPINB2, SERPINB8, SERPINE2, SERTAD1, SERTAD4, SETDB2,
SFPQ, SFXN5, SGCA, SGK1, SGO1, SGSM2, SH2D4A, SH3RF2, SH3TC2, SHCBP1, SIGLEC10, SIGLEC11, SIGLEC16, SIPA1L2, SIRAL2, SIRPA, SIRT5, SKA1, SKA2, SKA3, SLC13A4, SLC14A1, SLC16A2, SLC17A9, SLC18B1,
SLC22A4, SLC25A10, SLC25A16, SLC35F4, SLC37A2, SLC38A5, SLC43A3, SLC45A3, SLC4A8, SLC68A1, SLC7A1, SLF1, SLF2, SLFN5, SLMAP, SMAD9, SMAGP, SMC1A, SMC4, SMN1, SMN2, SMYD2, SNRPA, SNRPA1, SNRPB,
SNRPG, SNRPGP15, SNX7, SNX9, SOCS3, SP100, SP110, SP140, SP140L, SPACA6, SPAG5, SPC24, SPC25, SPDL1, SPEG, SPIN1, SPIN4, SPOCD1, SPON2, SPRED3, SPTLC3, SRSF7, SSBP4, SSX2IP, ST8SIA1,
ST8SIA5, STAC, STAG1, STAMBPL1, STAT1, STEAP3, STIL, STING1, STMN1, STON2, STRA6, STRIP2, STRN, STX1A, STX4, STYK1, SUN1, SVIP, SYNJ2, SYT1, SYTL2, SYTL3, TACC3, TAFA5, TANGO6,
TAP1, TARBP2, TAS2R19, TAS2R20, TAS2R30, TAS2R31, TAS2R33, TAS2R36, TAS2R43, TAS2R45, TAS2R46, TAS2R50, TBC1D19, TBC1D2, TCF19, TCF3, TCF4, TCF7, TCOF1, TDP1, TDRD7, TEAD4, TEDC1, TEDC2, TEX30,
TFB1M, TFDP1, TFDP3, TFEC, TFPI2, THY1, TIAM1, TIMELESS, TK1, TLR1, TLR3, TLX2, TMC7, TMEFF1, TMEFF2, TMEM106C, TMEM126B, TMEM132A, TMEM132B, TMEM158, TMEM171, TMEM200A, TMEM229B, TMEM35A, TMEM44,
TMEM51, TMEM71, TMPO, TMSB15A, TNFRSF10A, TNFRSF10B, TNFRSF10C, TNFRSF10D, TNFRSF11A, TNFRSF12A, TNFRSF14, TNFRSF25, TNFSF10, TNFSF9, TNIP3, TOE1, TOMM34, TOP2A, TOX2, TPBG, TPK1, TPM1, TPM3, TPX2, TRAF3,
TRAF4, TRAIP, TRAK1, TRAPPC3, TRERF1, TRIM14, TRIM25, TRIM37, TRIM45, TRIM46, TRIM47, TRIM59, TRIML2, TRIOBP, TRIP13, TRMT2B, TRMT5, TROAP, TRPV2, TRPV4, TSPAN10, TTC9C, TTF2, TTK, TUBA1A,
TUBA1C, TUBB, TUBB3, TXLNB, TYMS, UBA7, UBAP2, UBE2C, UBE2S, UBE2T, UBE3B, UBR7, UGT2B10, UGT2B11, UGT2B15, UGT2B17, UGT2B28, UGT2B4, UGT2B7, UHRF1, UHRF2, ULBP1, ULBP2, ULBP3, USP18,
USP41P, VAT1, VAV2, VDR, VEGFC, VEPH1, VPS50, VSIG8, VSNL1, WDHD1, WDR62, WNT7B, XAF1, XDH, XRCC3, YEATS4, YJEFN3, YWHAH, YWHAQ, ZDHHC2, ZFYVE28, ZGLP1, ZGRF1, ZNF136, ZNF169,
ZNF202, ZNF333, ZNF365, ZNF486, ZNF506, ZNF507, ZNF511, ZNF618, ZNF655, ZNF670, ZNF679, ZNF722, ZNF735, ZNF821, ZNFX1, ZSWIM6, ZWILCH, ZWINT

Gene list: PMC4237271-cddis2014462x4.xlsx-Down Adipo D10-Unnamed 16
Study: PMC4237271
